polytene chromosome chromocenter (GO:0005701)
Drosophila melanogaster, FlyEnrichr library GO Cellular Component 2018

Set type: genes annotated to a Gene Ontology cellular component

Genes (17):
ADD1, Atf-2, Dp1, e(y)3, His2Av, Hmr, HP4, HP6, jumu, MED26, Orc2, Rif1, Su(var)205, Su(var)3-7, Su(var)3-9, vig2, XNP
